# ETS1 (ETS proto-oncogene 1, transcription factor)

Organism: Homo sapiens
Source: ChEA3 tissue library, ovary
Content: genes co-expressed with the factor in samples of this tissue

Co-expressed genes (300):
POLR3G, FRMD6, ADRB2, PALM2AKAP2, GPR176, RFTN1, IL1A, UAP1, ADAMTS6, LAYN, DLC1, RAB3B, SMURF2, CCDC93, GLYATL1P2, NLRP10, CORO1C, NT5E, HSPD1P11, SLC6A15, CH17-13I23.3, TMEM74, TRIO, PLK2, TFPI2,
TGFBI, UGCG, POP1, MPRIP, CDV3, S1PR1, CGAS, ARMCX1, AXL, HMGB3P13, SSR3, ELOVL2, COLEC10, SLC25A32, CCN1, FOXD1, RAC2, MEI1, RP11-119H12.4, BCAR3, RFLNB, OGFOD1P1, EXT1, RP1-186E20.1, PARVB,
RP11-417N10.5, AMOTL2, DNMBP, SNAPC1, NFU1P2, HMGA1, GNGT2, MAP4K4, MB21D2, E2F7, RP11-397J20.1, ELL2, AC108463.2, CBX5P1, CRACR2A, NCEH1, ADAM19, RP11-745A24.1, NEFH, MAEA, AKAP12, RP11-87O11.1, RP11-30L15.4, PGAM1P1, NUDT19P3,
CDCA4P1, RP11-419M24.1, AC093106.6, SLAMF9, C1orf216, TXNRD1, POLE3, HSPE1P27, OR4A11P, CTA-326K9.1, EBAG9P1, RPL23AP80, OR4N1P, SLC17A9, FDPSP4, RP11-262M14.2, AC108059.4, IL7R, RP1-308E4.1, AIMP1P2, RP11-679I18.4, RP11-454L9.2, RPS27P29, DSTNP1, SETP7,
RP4-612C19.2, AC007064.22, ITGA6, RP11-158D2.1, XKR3, CICP2, ZAR1L, RP11-609L23.2, MIX23P5, CLIC4, ALKBH8, RP5-849H19.2, UBE2L4, AC002075.4, RP11-646E18.3, RPS7P12, RAD1P1, RP11-281P11.1, RPLP2P1, RPL12P21, PRR11, SAP18P2, TAF9BP2, TRIML2, CTD-2372A4.1,
SFR1P1, F3, RALGPS2, PPIF, RP11-252I14.1, INSYN2B, GDAP1, MICAL2, ESM1, FABP5P7, CCDC80, SLC19A4P, UHRF1, VN2R3P, NEMP2, RP11-34P13.16, RP11-541M12.3, RP11-341D18.5, RP11-87N3.6, GPRIN1, AC002310.10, RP11-336N8.2, RPEP1, LIMA1, NBPF8,
BARHL2, CD8B2, ACTN1, MYBL1, KRTAP5-4, GSTT4, ANKRD13A, GLIPR1, SERPINB7, RP11-345I18.1, RP11-179A10.2, AC005086.2, SLC7A6, CTC-370J7.1, PCNX4, MGAT4EP, RPL29P12, RP11-864J10.2, HNRNPA3P1, RP11-123N4.4, BDNF, PPP1R18, UCN2, ARHGAP10, SAMD4A,
BMAL2, HBEGF, ZNHIT6, RECQL, ATOH7, KRT8P3, RP11-521A24.1, MYO1C, TGM2, GJC1, ADAMTSL1, SERPINB13, SLC39A12, RP13-177J6.4, RP11-534L20.4, RP11-255B23.1, SH2B3, DNAJC19P8, AKR7A2P1, TRBV5-6, POU2F2, TRMO, TRAM2, AC005042.2, TIE1,
RP11-178A10.3, QSOX2, FOSL1, NCAPH, PXN, RP11-365O16.1, RIN1, PRDM13, SCHIP1, RPS6KA4, RBM24, INPP4B, BCL2L2-PABPN1, RP11-408I18.9, PWP1, OR2V1, RNF212B, RP11-6B6.3, RPSAP71, GNA15, RP11-393I2.2, PSMD2, CTC-455F18.3, CTD-3162L10.5, GTPBP4,
P2RX5, FEZ2, MRPL35P3, RP11-173G21.1, TTL, GNB4, RP11-677M14.6, ASAP1, IL13RA2, CFL2, IGFBP3, MCIDAS, CTSLP1, AEN, EIF3B, TNFAIP1, C8orf88, WDR36, NBPF21P, RP1-39G22.4, EHD4, TEAD4, SETP1, FHL2, PLAC8,
PHF19, RGMB, SMN2, ACRBP, RP11-125O5.2, RP11-61D1.2, RP11-1070A24.1, RP11-169D4.4, UBE2J1, CDCA7L, DDAH1, AGPS-DT, FLII, RP11-835E18.4, CHST11, CTD-2535L24.2, RP11-430C1.2, RPL23AP33, PDCD11, OR5P4P, FOXL1, RP11-415I12.2, ARHGAP22, SOX1, SLC4A9,
DDX21, AC000095.9, CCDC9B, SUSD5, RP11-28B23.1, ANXA6, AC021106.1, TGFBRAP1, FCMR, RP11-55J15.2, L3HYPDH, WNT5B, EFCC1, RP11-564C24.1, RP11-79D8.2, RP5-961K14.2, BAG2, RP11-138H8.4, CD163L1, MTATP6P29, RABGGTB, BAZ1A, OR7E19P, SLC35G2, HYCC1
